GO term: intermembrane lipid transfer
Species: Candida dubliniensis CD36
Database: Gene Ontology annotations
Description: The transport of lipids between membranes in which a lipid molecule is transported through an aqueous phase from the outer leaflet of a donor membrane to the outer leaflet of an acceptor membrane. This process does not require metabolic energy and can be either spontaneous or mediated by lipid transfer proteins (LTPs).
Identifier: GO:0120009
Parent terms: is a lipid transport; is a membrane organization
Aspect: biological process
Evidence codes: IEA electronic annotation

Genes annotated directly (2):
- SEC14 (phosphatidylinositol/phosphatidylcholine transfer protein): acts upstream of or within, IEA
- HET1 (Het1p): acts upstream of or within, IEA
